Organism: Homo sapiens
Source: Harmonizome dataset NURSA Protein Complexes
Set type: protein complex
Association: protein-protein complex associations by identification of protein in complex recovered using IP-MS
Measurement: protein complex by immuno-precipitation followed by mass spectrometry

Genes (401):
HNRNPL, RUVBL2, PLIN3, DDX3X, PSMB5, WDR90, H1-1, RPL4, RBM28, SFN, OGDH, NUP107, RPS6, KHSRP, PCBP2, KPNB1, GATAD2B, RALGAPA2, RPL14, PLOD3, NAT10, ANLN, RCOR1, CCT7, SNRPB2,
DDX3Y, SEPTIN7, HNRNPH3, CPS1, SMARCA4, PYCR1, CLASP1, N4BP2L2, HSPB1, PA2G4, RPL7, CPSF6, EIF3J, CCT8, TOP2B, TOP1, NPM1, ACLY, IARS1, EIF5B, RXRB, HNRNPH1, HSP90AA1, LDHB, ARHGEF2,
VIM, CDC5L, ELAVL1, SARNP, MYBBP1A, SMARCB1, U2AF1, EEF2, HNRNPAB, MFAP4, YWHAZ, PPA1, DHX9, USO1, PDCD6IP, CSE1L, PDIA4, POLR1A, SAR1A, PAXBP1, HNRNPU, RPL19, HSPA9, CBR1, HNRNPR,
GARS1, ENO3, PCMT1, KIFC1, NUMA1, NOLC1, WAPL, NUP153, EIF4A1, CTNND1, PGAM1, PFKP, RRM2, GTF3C2, PGK1, HDLBP, NNMT, PGAM5, MKI67, MAP2K1, RAN, EXOSC8, HSPA8, CSNK2A2, INTS1,
DSP, MYH9, DNAJA1, PSMB6, DDX39A, EIF3G, MTA2, DDX41, PAICS, FTH1, TUBB, HSPA5, PUM1, PEBP1, PBRM1, DDX52, RBM14, RFX5, RPL3, PSMA5, IFI16, PUF60, HSPA6, HNRNPM, YWHAB,
GMPS, HNRNPA1, NOL8, HSP90AB1, FASN, PDIA6, PABPC1, CSRP1, TNPO2, WTAP, HNRNPA2B1, PSME3, DCD, TAF15, PWP2, EEF1A2, DEK, ANXA2, BCAS2, EIF4A3, TPR, LMNA, NUDT21, CLTCL1, HNRNPH2,
HCFC1, CCT6A, TAF10, SET, WDR5, PRDX1, H1-3, TUBA3E, YWHAG, CCT3, IQGAP1, HSPA1B, C4B, SEPTIN2, RAB33B, EFTUD2, EBNA1BP2, SERPINA4, CLTC, MOB1A, RPS27A, POLR1E, PCBP1, SCAF4, RFC5,
HNRNPF, DKC1, GAPDH, KIF23, RPL7A, DDX21, RARS1, ACTN3, SMARCA1, STIP1, SMARCA5, HK1, TOP2A, COPS4, POLR1G, RUVBL1, XPO1, TBL3, CCT4, HSPA1L, MAP6, ANXA1, GTF3C1, FNDC11, ILF2,
DLAT, HARS1, TUBA1B, TBC1D15, FSCN1, CCT5, DHX15, ATP6V1G1, CSNK2B, CTTN, PARP1, RIF1, ALYREF, LOC388553, ANXA5, SFPQ, XRCC6, EPRS1, TLN1, HMGB1, MATR3, ACTB, MTREX, RRBP1, BAIAP3,
PSMB3, NOP56, PPP1CC, SEPTIN9, INTS4, HDAC1, OGDHL, MSH2, PDCD11, HSP90B1, BIN1, SEC16A, ACTL6A, PDXDC1, EIF2S1, PDLIM1, KHDRBS1, RPL13, EXOSC4, XRCC5, RPL10, PTBP1, HELLS, RBM15, NUCLEOLIN,
LDHA, RAB1B, PRPF19, YWHAE, EZR, EEF1G, SLTM, RANGAP1, NOP58, EEF1D, TRIM28, DDX50, TUBB4B, SNRNP200, VCL, CKAP5, EIF4G1, CKAP2L, GTF3C4, TPI1, GPI, EXOSC10, RFC3, ACTC1, DLD,
NIBAN2, NOP2, TMPO, HNRNPC, HNRNPK, FLNA, RPLP0, RFC4, FBL, KIF14, SPTAN1, DNM2, RPS2, TARDBP, CNOT12, RPL18A, CCDC186, RACGAP1, PPP2R1A, RPL21, PRKCSH, RPS8, WDR36, TCOF1, DLST,
DDB1, UBA1, CCT2, RBM25, EIF3B, PRDX2, AARS1, DDX5, CLIC1, SCAF8, KIF20A, CAPG, DDX46, CCAR2, AHCY, MARS1, PRPF3, RPSA, RPRD1B, TPM3, SF3A1, RPL18, RPL10A, TCP1, BUB3,
LMNB1, KARS1, RBM39, EIF3K, RPL17P39, RBMXL1, API5, RPS4Y1, HSPA4, RFC2, EIF2AK4, HLTF, PRDX6, PHGDH, VCP, TAGLN2, DIDO1, YWHAQ, ERO1A, SMARCC2, GAR1, ZNF326, POLDIP3, MYO9A, TALDO1,
RPL8, TCERG1, FUBP1, FEN1, RPS7, RPL6, SF3B3, NEFM, GTF2I, VARS1, LASP1, ZNF667, DDX17, UTP18, RCN1, RPS4X, SHANK3, EIF4A2, HSPD1, POLR1C, RPL15, NUP160, TKT, MAD1L1, GATAD2A,
P4HA1, ENO1, NACA, EEF1A1, PKM, NDRG1, GTF3C5, ALDOA, CLASP2, FYTTD1, TRIP13, CNOT1, ST13, CSTA, NUDC, PSAT1, GAPDHS, PRPF8, RRN3, FIP1L1, MAGED2, SART1, PDIA3, EXOSC6, BRIX1,
TPX2

Gene set: BL8109 (RAD54L2)
